ASB2 (Homo sapiens): relations recorded in MSigDB transcription factor motif sets

ASB2 has its expression controlled by CDX2; HNF4A; MAFG; MAZ; MECOM; MEF2A; MYOD1; NHLH1; NKX2-1; NR3C1; PITX2; REPIN1; RREB1; SMAD3; SPI1; SRF; TAL1; TCF3; TCF4; TFCP2; YY1.